Organism: Homo sapiens
Source: Enrichr library GWAS Catalog 2025
Set type: genes mapped to variants associated with a trait
Resource: https://www.ebi.ac.uk/gwas

Genes (14):
CARF CYP20A1 HAPLN1 HBEGF ICA1L NBEAL1 OR2J2 RPL37A SMARCAL1 SPIRE2 TCF25 VCAN WDR12 XRCC4

Gene list: WHITE MATTER INTEGRITY (FRACTIONAL ANISOTROPY)
